Organism: Sus scrofa
Source: miEAA, miRBase Seed family mature

microRNAs (2):
- ssc-miR-190a
- ssc-miR-190b

microRNA set: GAUAUGU
